Curated Gene Ontology annotations of one organism
Evidence codes: ISS sequence or structural similarity

mitochondrial inner membrane (cellular component, GO:0005743)
- MT-CYB (Cytochrome b): located in, ISS

Organism: Harpactes diardii
